Olfactory transduction
Homo sapiens, miEAA, miRPathDB KEGG mature

microRNAs (3):
- hsa-miR-1268a
- hsa-miR-196b-5p
- hsa-miR-4529-3p
